AVPI1 (Homo sapiens): relations recorded in MSigDB transcription factor motif sets

AVPI1 has its expression controlled by ARNT; ATF2; ATF3; CREB1; JUN; MYC; TEAD1; ZEB1.